Organism: Homo sapiens
Source: Orphanet rare diseases and associated genes

Associated genes (1):
- LMNA (lamin A/C): disease-causing germline mutation(s), PMID:18611980

Disease: Heart-hand syndrome, Slovenian type
A rare autosomal dominant form of heart-hand syndrome that is characterized by adult onset, progressive cardiac conduction disease, tachyarrhythmias that can lead to sudden death, dilated cardiomyopathy and brachydactyly, with the hands less severely affected than the feet. Muscle weakness and/or myopathic electromyographic findings have been observed in some cases.
Identifier: ORPHA:168796
Parent terms: is a Syndrome associated with dilated cardiomyopathy; is a Genetic cardiac rhythm disease; is a Heart-hand syndrome; is a Laminopathy with striated muscle involvement
